Organism: Rattus norvegicus
Source: Rat Genome Database disease ontology annotations
Evidence codes: ISO sequence orthology

Genes annotated directly (1):
- Prnp (prion protein): ISO from CTD; ISO from OMIM; ISO from ClinVar PMID:10050890

Disease: Spongiform Encephalopathy with Neuropsychiatric Features
Identifier: DOID:9005780
Parent terms: is a disease of mental health; is a prion disease; is a Nervous System Heredodegenerative Disorders
